Organism: Schizosaccharomyces pombe
Source: Gene Ontology annotations
Aspect: biological process
Evidence codes: IBA biological aspect of ancestor; IEA electronic annotation; ISO sequence orthology

Genes annotated directly (4):
- dld1 (dihydrolipoamide dehydrogenase Dld1): involved in, ISO
- gcv3 (glycine decarboxylase complex subunit H): involved in, IEA; IBA
- gcv1 (glycine decarboxylase T subunit gcv1): involved in, IBA
- gcv2: involved in, IBA

GO term: glycine decarboxylation via glycine cleavage system
The chemical reactions and pathways resulting in the breakdown of glycine by oxidative cleavage to carbon dioxide, ammonia, and a methylene group, mediated by enzymes of the glycine cleavage complex.
Identifier: GO:0019464
Parent terms: is a glycine catabolic process
